# UDP-glucose 4,6-dehydratase activity

Organism: Canis lupus familiaris
Source: Gene Ontology annotations
Aspect: molecular function
Evidence codes: IEA electronic annotation

Catalysis of the reaction: UDP-D-glucose = H2O + UDP-4-dehydro-6-deoxy-D-glucose.

Genes annotated directly (1):
- TGDS (TDP-glucose 4,6-dehydratase): enables, IEA

Identifier: GO:0050377
Parent terms: is a hydro-lyase activity
